Organism: Homo sapiens
Source: Gene Ontology annotations
Aspect: biological process
Evidence codes: IEA electronic annotation

Genes annotated directly (1):
- CARTPT (CART prepropeptide): involved in, IEA

Further genes annotated to more specific terms (1):
SOD2

GO term: regulation of systemic arterial blood pressure by neurotransmitter
The regulation of blood pressure mediated by a neurotransmitter. A neurotransmitter is any of a group of substances that are released on excitation from the axon terminal of a presynaptic neuron of the central or peripheral nervous system and travel across the synaptic cleft to either excite or inhibit the target cell.
Identifier: GO:0003070
Parent terms: is a nervous system process involved in regulation of systemic arterial blood pressure; is a regulation of systemic arterial blood pressure mediated by a chemical signal
Child terms with annotated genes: regulation of systemic arterial blood pressure by acetylcholine (1)
